# neck telangiectasia

Organism: Mus musculus
Source: Mouse Genome Informatics, Mammalian Phenotype annotations of single-gene genotypes

vascular lesion formed by dilation of a group of small blood vessels in the neck

Genes whose perturbation gives this phenotype (1):
- Eng (endoglin): Eng<tm1Mle>/Eng<+> PMID:10562296

Identifier: MP:0004178
Synonyms: neck telangiectases; neck telangiectasias; neck telangiectasis
Parent terms: is a telangiectasia
